# CTCF_fibroblast of pedal digit skin_hg19_1

Organism: Homo sapiens
Source: Harmonizome dataset ENCODE Transcription Factor Binding Site Profiles
Set type: transcription factor binding site profile
Association: gene-transcription factor binding site profile associations by binding of transcription factor near transcription start site of gene in cell line
Measurement: transcription factor DNA-binding by ChIP-seq

Genes (2164):
CMSS1, ATOX1, ATP12A, DLG4, EFHD1, LINC02716, CELF1, CNOT4, BOLL, C11orf87, ATMIN, CSMD2, INAVA, DCTN1, BAK1, ELFN1, AARS2, DHX34, B3GAT3, DGKH, ELOF1, CFAP52, ATF6B, ECE2, ABHD4,
EP400, CNTROB, CLUHP3, ADAM30, CDC42SE1, DMAC2L, EPC2, DRC2, C11orf16, RMC1, ECSIT, DUSP10, LINC02872, ACLY, FIMP1, ALOX12P2, DBP, CCDC43, C2CD5, DOLK, ASPHD1, ABCB7, EIF2AK3, C19orf44, ADAMTS10,
ATP10D, EGLN2, CASP7, CUTA, C1QBP, COTL1, CLTB, AP3B1, DDX5, EIF5, CUTC, CAMK1G, ABCA15P, ANKMY1, EPHB2, EWSAT1, EAF2, DGCR8, ATG2A, CERS1, BMPR1A, ZNF22-AS1, DAAM1, MIDEAS, CHRNE,
EPAS1, AASDHPPT, CDK3, DENND3, EEA1, IFT38, DKK1, BANK1, CHCHD10, ABHD18, BTC, ALG5, BCL6B, ATP6V0CP3, CHRNA5, CLEC14A, POPDC1, CEACAM6, CMPK2, AP1G2, EPS8L2, ACTL9, AXIN2, DENR, ERCC6,
CCDC148, EGFR, CAST, CLBA1, EFCAB10, APLF, BOD1, ANAPC10, C1GALT1, CHMP4A, CMTM7, CCDC82, CCDC40, ARHGAP27, CRNDE, DTL, BAG2, DPP3, ALDH1A2, C10orf90, CPLANE1, DPAGT1, GRK2, C2orf66, CLEC11A,
CBY3, CLYBL, ANKRD6, DNAJC14, CEBPB, ATP5MG, ARPC4, APOA2, BICD2, CMKLR1, ATP1B3, STUM, CTBP2, EXOSC6, ADAM11, EYA3, ACBD5, AKAP1, EFCAB7, DCTN6, ODR4, CGRRF1, DDX42, CHKB-CPT1B, DLK2,
CENPN, DLL4, ATXN3, CUL4A, OTULINL, DUSP5, CAD, COX20, CNNM2, AKR1B1, CPT1C, CKS1B, DEFB132, CCDC184, CEACAM3, EPRS1, CARD9, GOLM2, C22orf23, CNGA3, ERMP1, DNPEP, ARL6IP6, ELMOD3, APOL2,
ANKRD10, AK9, AP1AR, EEIG2, ARHGEF39, CSDE1, BASP1, ARHGAP20, LINC02913, DNAH3, CFTR, E2F1, CFAP276, CAAP1, CAPN7, CFAP97D1, CCBE1, LINC02875, ELF5, CEP85, CDK14, ATXN7L1, AIG1, AFG3L2, CREB3L1,
FA2H, ATG101, CCDC6, ARF5, FAM151B, ARSB, DBNDD1, CCDC127, CAMK4, HROB, ACSF2, DIS3, CFAP69, EFCAB13, CC2D1B, ATP7B, COL9A2, C2orf81, ANXA2R, DHRS3, CDC42BPG, ARG2, TMEM266, CAGE1, CCNE2,
ELP2, ACBD4, AIRIM, EPDR1, EIF4EBP3, DUSP14, CHGB, CNIH1, EIF2S1, COL11A1, ADRA1B, DDX23, EGFLAM, CDC37L1, ANTXR1, ELP6, ALG3, ABHD14A-ACY1, BDKRB1, ETFDH, COA3, PHETA2, DUSP16, ESCO2, AKR1B10,
INTS15, DTX3, ADM5, CCDC175, CYP27B1, APOM, ATP6AP1, DRD1, ANKRD50, BCL2L13, CXorf58, C12orf57, BOLA3-DT, BTG3, CATSPER4, EZH1, FAM117A, CDAN1, ALDH9A1, CHMP5, C1QL3, CFAP58, BRD7, DBF4, ARMCX5,
CACNG7, ACCS, ATP1A1, ANKRD20A4P, CCNO, BRK1, CSRP2, EPHA5, ABHD14B, BPTF, AASS, CBX8, ABT1, MAIP1, CFAP410, EHD1, CERCAM, ATP6V1G2, DESI1, COL4A2, CSTF3, DHTKD1, BRF2, EMID1, ACTL7B,
ANAPC1, ARHGAP40, ARPC5, ELMOD1, BTG1, CLDN6, C8orf76, DNASE1, TEX55, RRM2, CPSF2, EPC1, ACTN1, C16orf86, ETF1, ALG13, EXOSC1, DAD1, C1orf174, EMILIN1, ADCK5, AMIGO3, AGBL3, FAM131C, DDIAS,
AARD, DRG1, MIR646HG, ADAM9, ADPRS, CHCHD4, EIF5B, BACE2, ARSJ, DNAJC9-AS1, ARPC1A, APOBEC3F, CAMK2N1, CCNB2, ATOH7, ASNSD1, CNN3, ADORA1, AMZ1, CHSY3, DIPK2A, DPEP3, AJUBA, ERMARD, CCDC77,
CHDH, EVA1C, BBS10, C3orf52, AMFR, MISO1, DLEU2, ACTL6A, CHD2, ABHD3, COBLL1, CYB5R3, NIBAN2, ANP32E, CGB7, BTN2A3P, CWF19L2, LINC01621, CRELD1, EXOC8, CDH23, APBB2, ACSS2, ATCAY, CASD1,
ANKRD26, DPH5, CASP6, ARHGAP19, DLEU1, GPAT4, CDK11A, ADIRF, TIMCC, CASKIN1, CTSO, CNOT8, ADAM12, CUX2, WHRN, COG3, ARID5A, CXCL2, CCDC178, CTSA, CLASP1, ARID1A, DRC12, CACNA1A, ATP10A,
EIF3I, D2HGDH, CBX3, COL16A1, EIF4ENIF1, DYNC2H1, AHNAK, BHLHE41, TMEM267, ARF1, DESI2, ERGIC3, BBS12, CDH11, CYB5R1, DCAF6, C1orf115, CHAF1A, EMX2OS, ALDH5A1, CHUK, DDR2, ACYP2, CFAP206, CCDC110,
ALG10, DNM2, BAMBI, ARMC5, DBIL5P, CENPH, CIITA, AZIN1, EXOC2, EEF1D, AAAS, C11orf58, SMIM29, CGN, CASP3, CLSTN2, DNAJC15, ANGPTL5, ADRA1D, HAPSTR1, SAXO5, BCL11B, APPL2, DPYSL3, ANXA2P2,
ASTL, CDH13, CCNYL1, BBS5, F5, CLCN2, RETREG3, ACTL10, EDN1, ATP5PF, AAK1, B3GNT3, DDX19B, CREB3L2, C6orf120, BICDL1, APOE, CDC42EP2, AP1S2, APBA3, C11orf71, ATXN7L3, CCNDBP1, ANO3, COQ6,
ETV1, CCT3, CSNK2A2, ECEL1, ARPC3, CSTF2, ACOX1, GATD3, BCL2L11, BZW1, DDX20, CLN3, ATG4C, BAHD1, BRI3, C1QL1, CENPS-CORT, CORO2B, DACT3, ECD, CRACR2A, CRYBA2, CPSF7, CDIN1, ENO1,
ATP5F1B, COL8A2, CYTH3, ELOVL2, ODAPH, ALKBH5, CDK13, BRAT1, CENPS, C1orf52, C1S, ADAMTS16, ARMCX3, DACT1, CIMIP5, CUL5, ESPN, LINC02210, FAM149A, ASAH1, CSMD3, AHSG, DEPDC1, APOBEC1, CPZ,
ATG12, DUSP9, ERICH5, ANKRD36B, CILP, DNM3OS, ANKH, ATAD3A, ARFRP1, DNAJC9, DHPS, ACAD8, CDHR2, CREM, CCT2, DCLK2, CARS2, CPAP, CELF5, COMMD7, BACE1, CRIPT, CCDC97, EPHB6, EMSY,
CRYBB2P1, AKAP8L, DCXR, CSRNP3, BPGM, DDIT4, ANKRD13B, C1orf50, CLDN1, AKR1C2, DAZAP2, CCND3, EIF3F, DOC2GP, CIMIP6, COG6, ANKRD19P, BRPF3, ANKRD18DP, ATP8B3, ACOT2, CEP57, CSPP1, ATP2A1, CDNF,
ARF3, ABCB6, DAGLA, INTS6L, ALDOA, CA14, C1RL-AS1, CCR5, COL23A1, ESCO1, C20orf96, CA11, CAP1, CHST2, CDC42EP3, EHD4, BTG4, DNAJC6, FAM133B, CYTH4, ELF4, CD6, DOCK3, CCDC85A, CXADR,
CFAP95, ANKRD36, EIF2S3, STMP1, CDC14A, DIP2B, APP, AAMP, BEX5, CLUL1, CSNK1G1, ATL3, CYTL1, CPT2, DCTN2, CREB3, BOLA3, AP4E1, CDK20, CDH4, ACER3, FAM241B, CPNE4, BIRC3, AIPL1,
CAMTA1, ANKRD44, BBS9, C6orf89, CCNJ, ATXN2, ARSA, ALDH16A1, CCS, DLEC1, CRBN, B2M, COG2, CDX1, ADRA2B, DUSP28, BRMS1, CUX1, ARHGAP21, ATP5MC2, ANKRD18A, CHRAC1, CHRM1, BRMS1L, DDX31,
AKR7A2, VCF1, CXXC5, CC2D2B, CCDC71L, CNNM1, DEGS1, HYCC2, DCLRE1C, COA6, ARF4, CXXC1, CENPL, COG1, ANKRD17, COL26A1, DCAF13, EXOSC3, CACNA1S, ABCD1, DDX6, CHPT1, ELL, C9orf163, CEP126,
DNAAF9, DNMBP, AP5S1, BMP1, TRMO, DUSP4, DDAH2, C1orf21, DNAJC17, CASP10, ATP5MC3, UQCC4, BNIP3, ADRB3, CEMIP, AMN1, AAMDC, EMC9, ANKRD20A1, CSF1R, DSE, ATP6V1F, CIAO1, BOC, APBB1,
CRAT, CMPK1, CD300LG, DTWD2, ALKBH6, CHRND, DNPH1, DCTPP1, ACOT4, ELL3, ARID2, CGB1, COX14, DHRS4L1, COA1, ABCD4, BEND3, MIR1915HG, CXorf66, GSDME, DVL1, RTL10, ACAA1, CPVL, CSNK1A1,
DUSP18, ABCC3, BRCA1, CHKB, ANAPC15, EPM2AIP1, COL13A1, ADAMTS1, ABTB2, AK3, PABIR1, EIF3G, ERMN, ODAD3, DAPK1, BTF3, C17orf75, FAM194C, ADPGK, C9orf50, DDB1, COLCA1, ELN, BAZ1A, ATP6V0E1,
DNAJC11, CDK9, ERBB3, CTTNBP2NL, CD1B, AP3S1, ALAD, CDKN2C, C19orf12, COX6A1, ANO6, UQCC6, CERK, BLM, CDC42EP4, BTBD8, ADAM23, BLID, DIRAS2, ESYT2, COLGALT1, ENTPD4, DDAH1, CCDC150, ABCB10,
C11orf86, CRKL, ACTA2, F2RL3, F10, CACNA1C, ANXA5, ADSS2, ABCC10, FADS1, DPYSL5, DNLZ, COPS7B, DDHD1, DUSP11, ANKRD2, ASAP3, ARHGAP29, ATP6V0E2, DCUN1D2, ACER2, ARHGEF17, DCAF17, AGPS, VCF2,
ALCAM, C12orf56, DNAAF5, ACOT13, CTDNEP1, COL27A1, BTD, AGO1, POLR1G, ELP5, CEBPA, CRK, ARID5B, C3orf18, CHEK2, ACTC1, BAG3, CEBPE, ANKRD46, AFP, FAM117B, CNEP1R1, DHODH, ABHD8, ANP32B,
DEFB123, ACBD7, CFAP68, CACNA1H, ACTR3B, EPPIN-WFDC6, B4GALT7, ADSL, MTNAP1, CMTM8, CWC27, CCDC59, EIF3D, ARHGAP19-SLIT1, EFNB1, ERAL1, AOX1, DLX3, ADAMTS14, EXD3, CDIPT, CCN2, CA13, CABLES2, CD58,
ARSK, CSRNP1, EFEMP2, EIF2B2, CCDC8, ECI2, ABCA2, COG4, CFAP126, BNIP3L, CADM2, EXOG, NALF1, ADAMTSL4, APC, CPNE2, EPCIP-AS1, CEACAM8, BRD4, ALDH3B1, ATXN1, CDH24, CD14, ARHGDIA, ASGR1,
NDUFAF8, CREBBP, EME2, ADAMTS7, C9orf40, ARHGAP26, AKIRIN2, COPZ1, AHSA1, ACOT11, AFMID, AXIN1, BNIP1, COQ10A, BDNF-AS, DMPK, DENND1C, DAPK3, AGO2, EFNA4, ESAM, CKS2, EPO, CDC42EP1, BDH2,
AQP6, CD22, ANGPT1, AIMP2, ERN1, ARMC10, COQ5, CHRNB1, ARFGAP2, DCAF5, C4orf36, BARX2, DDX27, ACRV1, ESPL1, EEF2K, ACKR3, ELMOD2, COL2A1, CDR2L, CALCRL, CRLF3, DRD3, ALG1L1P, B4GALT4,
CDC20B, DNAJC22, CDKN2B, BYSL, CABCOCO1, RFLNA, CCDC47, CDCA8, COL8A1, MIX23, DKC1, C20orf203, E2F5, AXDND1, ATOH8, DGKA, BMPER, BANF1, ARHGAP11B, EHBP1L1, BATF2, KCNJ5-AS1, RAB5IF, BORCS6, AQP11,
CACNA2D1, SPACDR, CCP110, CNOT7, DENND1A, MAPDA, DNAAF1, ATP5MJ, CAMK2D, DNAJC24, ANKIB1, ATP6V1G1, CALM2, FAAP100, BLOC1S4, FAM107A, EAF1, CA2, DAPK2, ANKRD20A2P, CEP135, CHD9, CPE, DNAH7, BLOC1S3,
APLP2, DUSP13B, EHMT1, CACNB3, CLCN3, DEAF1, CD55, EFCAB12, DHX8, CDK2AP1, CTRL, ASIC1, COQ8B, CCDC39, DEPP1, CDS2, CMTR2, CTCF, ARF6, ADCY1, ARL2, CEP162, DDOST, EP300, DHX35,
CLTA, CCDC124, DDIT3, C12orf71, CHCT1, PIERCE1, EPN3, TRIR, ARHGAP22, ARSI, ANKRD13D, C1R, HPF1, ABCA3, CHD3, LINC02908, CDKN1C, C8orf48, EVC, CDK8, CNOT11, ENPP1, ACSL3, AMMECR1L, CTNNA3,
ERI2, ANXA7, BTBD7, DIAPH1, ERBIN, DDX46, ADAMTS19, DDX55, CRIM1, CBX3P2, EPB41L4B, ETV6, DPH2, MACIR, DLX1, DPF3, CDK10, CXCL5, DRG2, EPHX4, AFF1, ATG16L1, ELP3, EGFEM1P, LINC02902,
ADGRB2, ELMO3, CCL1, CCR10, BCAM, DAG1, DSTYK, AP2A2, AGBL5, COL12A1, BRI3BP, CYB5R4, BEND6, CPN2, F2R, CDC7, CTIF, AVIL, DEPTOR, CENPB, CELSR1, C19orf25, CPNE3, CAPN10, DIRAS1,
DARS2, DSEL, CEP57L1, ALS2CL, BGN, CRCP, BMPR1B, CYP20A1, EPHA2, DAZAP1, ERICH6, CCDC18, ALG8, ADAMTS15, ADAM17, CFAP20, CDC42BPB, CCDC24, ABCA17P, CCNP, CDKN2A, CCNI, CENPV, COX6C, ACTB,
DPP9, BHMT, ATP6V0B, BIVM, ANO9, CARNMT1, F2RL1, ACTR1A, ATG13, DNAJB14, DOCK11, EPB41L4A-AS1, BBOX1, C12orf42, CD8A, ARMCX5-GPRASP2, C1QB, CDC73, CHST12, AJAP1, ENO1-AS1, EIF4H, CDKL4, EIF1B, CD160,
CREBZF, CCDC102B, CADPS2, KNL1, DROSHA, ABCE1, EIF4E2, FADS3, CDKN2A-AS1, EMC6, ANGPTL2, ELF3, DMXL2, AHCY, DMTN, POPDC1-AS1, CMAHP, ABCC5, DHRS1, CNOT10, CIZ1, HYCC1, BRWD1, ALS2, ACAP2,
C3orf49, ANTXR2, BAG1, CD276, DDX18, CPED1, CHAC2, CBLL1, CATSPERT, ARHGEF2, AGRN, DPP8, CES3, ARHGAP4, CMTM4, CLIP1, ELL2, EIF2D, CASKIN2, AVPI1, CDK5RAP1, ENDOG, CDKN2AIP, ALG11, CDK5RAP3,
CLTC, RIGI, BCRP2, ENOX1, ADA, AKR1A1, CERKL, CHRNA3, ERLIN1, COL14A1, BCLAF1, EML1, ACHE, CNDP2, NCBP3, ANO1, CLIP3, ACP2, ACTL8, CAPRIN2, ACY1, ATM, CYP26A1, ELOVL1, CFAP77,
BUB1, PGCKA1, ARMH4, EPB41L2, COL6A4P1, CREB3L4, CYP1B1, CARS1, ARFGAP1, CDC14B, C1orf122, ESRP1, EPGN, ATP5F1E, ADISSP, ANKRD13C, ATG16L2, ALG2, RETREG2, PKD1L1-AS1, BRPF1, ARID4B, CCDC88C, CIROZ, CLOCK,
APRT, B3GALT6, DISP2, ASB12, ABR, CLPB, ARL5C, PCOTH, ETS2, DUSP23, ELK4, CREB1, ARPC5L, CETN4P, CKLF, ANKLE2, EPHA1, CCDC144CP, NALF2, ATP6V1D, CD274, CENPA, CHST13, DHRS4-AS1, CSRNP2,
ATXN7L3B, BSCL2, CD300LB, ALPL, ESR2, CDC25B, DYNLL1, CCNF, ALDH7A1, ERP27, DTX2, EBF2, CCNK, DTX4, ERGIC1, CATIP, BHLHE40, CYP2U1, DGKD, DNMT3B, ALOXE3, CFL1, AP3M2, DCAF15, CCDC7,
ACO2, CDRT15P3, CHCHD5, RTL8A, BCL7C, CSNK1G2, CDV3, ASAP1, ACAD9, EARS2, CITED2, AIF1L, DKKL1, CCER1, DKK2, CRYBG1, EPHX1, ARAP1, CYC1, CARINH, ACBD6, FAM111A, CCDC142, CHP1, BCOR,
CDC27, BBIP1, DIRAS3, RBIS, AMER1, CDK17, CENPF, CTNND1, CCDC85C, EXTL3, ATAD1, DYRK3, ATP5F1D, BACH2, ADM, ADAMTS9, LINC02870, CSK, COPRS, DYNLL2, EHHADH, ANKRD42, ADGRG2, DENND6B, FYB2,
CIART, COMTD1, C3orf80, CCDC50, CLIC4, DNAJB8-AS1, BRIX1, ADAMTSL5, ACTR6, CLASRP, CDA, CPS1-IT1, ATAD2B, FAM124A, CASK, ASF1A, AATF, COQ10B, BCL2, CIB2, ABLIM3, ARL6IP1, TEDC1, CYP4V2, CT45A1,
ZFTRAF1, C1QC, ABHD14A, CISD3, BPI, CYP2A6, YJU2, APOL6, ADCK1, C5orf22, EPHB4, VSIR, CYS1, C15orf40, ADAMTS8, AKR7A2P1, DPY19L1, DEFB121, EPOR, EPM2A, AGAP1, CENATAC, ANKRD63, EPPIN, ATXN2L,
ATP2B4, ASF1B, AFAP1L2, DLC1, CORO1C, CMTM3, C18orf54, DUSP3, CCR1, ACOT7, C1RL, BSND, CYP26C1, ADGRA3, ENC1, DDX3X, AQP7, BCAT1, EIF2B5, AQP3, CRY2, MTRES1, CCDC80, CTHRC1, AGTRAP,
BRAF, CYP11A1, BIRC7, CRB2, CAPZA2, DDX10, AK2, C2CD4A, ADAMTS12, AMPD3, DGAT2, EID2, DEF6, EXOC7, ATL1, CDON, CLU, CPT1B, ARAF, CELSR3, COL5A2, AKR1B15, CCDC42, CYB5B, CAB39,
ENY2, AFTPH, B3GNT2, F11R, CCL8, COMMD8, AANAT, EPHA4, CDC26, C5orf15, ARL8B, BIN1, CPSF1, CXCL12, C21orf58, C14orf132, EVC2, ARHGEF1, CBL, ADRA2C, RUSF1, ADSS1, CRIP3, CCDC25, CGB2,
CYFIP2, APOA1, ENTPD6, CLCNKB, EMX2, CALCB, ADCYAP1, COMMD2, DGAT1, UTP25, CADM1, AVPR1B, ARL4A, ANKRD20A3P, CYTH2, COPS4, CASP9, CHAC1, CENPC, CYB561, AKT2, AP5M1, CNNM3, DNAAF3, CTDSPL2,
CAPN2, ATF1, DPH6, DEDD2, AP1S3, VMA22, ANKRD30BL, BANP, BCL11A, C1orf35, ALAS1, CHEK1, DNASE1L2, CCN1, CASP8, ALMS1, CDIP1, S1PR3, DENND2C, C1orf53, B3GALT4, EPHA6, CFL1P1, COX7B, ATP6V0D1,
APAF1, ATF4, CATSPERG, DUSP1, EML6, BCR, EFNA5, B3GNT7, CCDC144A, CPEB1, ETFB, CHMP2B, ANKRD53, ATF7IP, CFLAR-AS1, CPEB3, ELFN2, DCAF10, EGR3, CALR, ATP9B, CFAP184, ANKFY1, BIRC2, CYP7B1,
CBS, AGAP3, FAM149B1, EHD3, CPNE5, CNOT3, CTNNA1, ARTN, DIRC3, CNOT6L, CAPSL, ARHGEF12, ATG7, COMMD6, CCZ1B, ACBD3, CLGN, ABTB3, CDC34, EHD2, CTU1, DYSF, ABCD2, COPZ2, CCDC38,
CHST15, DCDC1, DCTD, CCDC63, CBR4, DUSP7, DHX29, DCP1B, EML3, CNTNAP1, CAMTA2, EPHB1, CDC37, DALRD3, ARID4A, ARL2-SNX15, CHSY1, EDAR, ARIH1, DHFR, COL5A1, CETN3, AK5, ACTR1B, FAF1,
ATG3, CIDEB, AKIP1, CLDN11, SLIRP-OT1, API5, AKT1, CAND1, ANAPC2, B3GNT9, CACHD1, CLSPN, BCKDHB, ENOSF1, ATP6V1A, DOP1A, BCAT2, LIAT1, BCAP29, CXCR5, AGMAT, ABCA1, DET1, DNTTIP1, DEK,
BAZ1B, CSF3, DCLRE1A, COPS8, EOLA2, C8orf82, DDX21, EDN2, AP4B1, CMC2, B3GALNT2, ADCY4, ANGPTL4, CHD1L, COX4I1, CAMKK1, CEP120, CDH2, EVI5L, EID2B, ALDH1B1, ADAMTS2, CRLS1, CISH, NKAPD1,
B3GAT2, CDC23, AAA1, AKTIP, CTR9, FADS2, ERCC5, FAM111B, CBX2, MYG1, ACAD11, CCNL2, C1QL4, B3GALT5-AS1, BRWD3, CD83, ACAN, C4orf46, BAP1, ARRDC1-AS1, CYB561D1, CTSL, ELOVL5, ATN1, ECEL1P2,
DUSP12, ACADVL, ESRRA, CSHL1, CEBPD, CCT7, BACC1, CCDC117, BRWD1-AS1, COX15, ATL2, C1orf220, XTBD1, CNKSR3, DTWD1, CYB5A, CRTC3, CSH2, CYSTM1, ALG10B, ADAMTS4, AGFG1, CCNT1, CDC40, CCNT2,
BTBD1, COPA, DMAC2, CFLAR, BNC2, DPM1, BICC1, DECR1, BAHCC1, ODAD1, CEBPG, CRY1, CAMLG, ALKBH1, DENND4B, E4F1, EGR4, CKB, CTSC, ABHD15, EN1, ADAMTS3, EPS8, CCDC171, DPH7,
SPINDOC, SGF29, ASB6, CCDC144BP, MUCL3, EXD1, CTPS1, ASB9P1, CEACAM1, CAPN5, DZIP1L, DPP4, BLOC1S6, ARK2N, C16orf95, DNAJB2, CACYBP, CDC20, CLDN23, CCDC93, ATE1, ARFIP1, HDHD5, ERCC4, CYP46A1,
DDX41, COMT, ANGEL1, DNAJC16, CLEC12B, COIL, ERAP1, DRD4, EIF3J, ATP8A1, BAZ2A, DNM1, DFFB, ANKAR, CT45A6, DTD1, CLCF1, DEPDC4, COL21A1, DHX9, EIF1AD, CMTM2, CCNB1, CD80, DEF8,
ADIPOR2, ADK, APOBEC3B, TSPOAP1, EXT1, CEACAM5, C17orf58, ATAD2, CALB2, CAMK1D, AHDC1, ATP8B2, BNIP2, CHLSN, NOCT, ETV7, AJM1, ACIN1, ADAMTS9-AS2, COPS5, ARRB2, CIMIP2C, SOFU1, CFAP299, COX8A,
APMAP, COL4A1, ABCB8, CALR3, BTN2A1, C17orf107, ARPC4-TTLL3, ANKRD11, BIK, ARC, DPH1, ARV1, CREBRF, CBLN2, COL20A1, CSRP1, CDH22, CUL7, ASL, ANXA4, CCNI2, CORO2A, CYP3A7, CBX4, EML5,
CYBRD1, ACVR1, CD72, CRABP2, ABI1, CCPG1, SNHG32, CDKN3, CCDC149, APBA1, ECHDC2, CNNM4, BCS1L, CAPN1, ENTPD7, COL1A2, ANKS6, DOCK9, EOGT, CKLF-CMTM1, BCAR3, CCDC163, C8G, CWC22, ARMC12,
ACP6, E2F3, CTXN1, COA5, PRMT2IP, CEP350, CTCFL, CEP192, CYREN, EI24, ARHGEF40, COQ2, APLN, CAPN15, ADAMTSL2, TLE5, ACP1, CREG2, ARHGAP24, CCZ1, ARHGEF16, CDYL2, DCLK3, ARHGAP12, COLGALT2,
CYB5D1, COG8, CEP95, EXOSC8, DEPDC1B, DECR2, EMP2, BICD1, CH25H, CFAP418, ARL6, CD2BP2, ARRB1, CNPPD1, ANKRD52, DNM1L, ZFTA, EPHB3, CREB5, CDK11B, BECN1, ATP7A, CHMP6, BAG4, CARM1,
BEST4, DAAM2, AIP, CXCR3, CTTNBP2, ARMCX6, ERLIN2, C1orf54, BICDL2, ACSM1, DCUN1D4, EEF2, ADNP, CD38, DOCK6, PJVK, AKAP5, CHST11, C11orf24, BOD1L1, FAM241A, APOO, EIF2B4, DOK2, DSN1,
DAB1, CENPU, ALKBH8, CEP104, EIF4E, CDC42SE2, ARRDC3, METTL26, DDX60, ATP5MC1, DNAJC1, EGR1, CDADC1, COX11, CPNE7, ABHD5, CCDC107, ANKRD39, CCDC66, DIO3, CRYZ, ADAM32, CNTFR, CLASP2, COL6A2,
CCDC88A, ESD, BTBD19, DLX2, AGA, A2ML1, ASAP2, BRD8, ATP1B1, AMDHD1, ANXA11, AP3M1, ASNS, EGR2, ERP29, CORO7, CPNE8, ATP9A, CADPS, AHI1, ADAMTS5, EEF1A1, CCDC73, BDNF, COCH,
COX7A2L, BCAS4, ANKRD31, ABHD12, AOC2, AVPR1A, BMF, CNPY1, ELAVL3, C1QTNF1, CAV1, ENOPH1, CCND1, EDEM2, CMIP, EOMES, CCDC159, EFCAB11, B3GLCT, CSF1, CLDN2, CCDC83, CCDC87, DCAF12, ENG,
AGTPBP1, ABCC1, ESS2, C14orf119, AZI2, BTBD17, ETHE1, C1orf56, BCO2, DDX60L, ACVR1C, CCT6A2P, CENPO, CCDC102A, ADPRM, AHCYL1, BCL2L12, CEP70, ALKBH2, CAB39L, DNAAF2, LINC03040, ANXA6, EMC8, EFNB2,
APOB, CDC42BPA, ADAMTS17, SPOUT1, C7orf57, APOBEC3C, ACTR3, CHN1, CD63, EPB42, POU2AF3, BAIAP2L1, APOA5, YWHAH-AS1, CEBPZ, CASP2, NAXD, ACAT1, CIB1, ELMO2, EXOC5, ECI1, CST9, ADAM15, ACTR8,
COL1A1, DMAP1, SIRAL1, EBF1, ARHGEF3, ALDH1L2, DOCK4, FAM124B, DNAJB9, CENPM, ATP2A2, DDX52, DRC1, BICDL3P, TRAPPC14, APBA2, ABHD17C, CCDC9B, DZIP3, C3orf36, CCDC85B, C2orf42, DDX11, FMC1, ADRM1,
ALG9, ARL15, EIF4EBP1, ANKRD34A, C2CD3, CD209, CCDC90B, CKAP4, DYNC1LI2, CCNL1, DNMT3A, SPMIP4, CTNS, EXT2, ANKRD20A5P, CLEC16A, ENKD1, CORO7-PAM16, ARMC6, AMIGO2, ARL3, CORIN, AQR, ATP5ME, ANKLE1,
FAHD2A, CD82, EIF1, GON7, B4GALT1, VPS35L, CYP51A1, BTBD18, ACVR2A, DOCK5, CCDC69, AZGP1P1, AURKAIP1, DPEP1, AADAT, CCL27, BATF3, DNAH10, FAF2, COXFA4L3, CCDC28B, AEBP1, EFR3B, CATSPERD, BLVRB,
CBX6, TEPSIN, BCL2L1, APBB1IP, ADAM19, DYRK2, DSTN, DHRS7, ASB8, EPB41L4A, DPH3, ADRA2A, CT62, CFAP210, EXO1, ESYT1, ADGRE2, ERC1, EID1, CASC2, REX1BD, CXCL3, CAPG, CTPS2, CEP76,
ALDH3A2, CFAP90, ADGRG3, ASS1, ALK, DAB2, CDCA4, ACAP3, CHST7, CHCHD6, CYP2R1, DRC8, ELMO1, DDX47, DLL3, CCNA2, BPIFA2, DHRS4, ELOVL4, DHRS13, ADAP1, CNTD1, DCLRE1B, CRH, CDKN2B-AS1,
AGPAT2, CFP, BCAP31, ATP6V0A1, B4GALNT1, ABCC4, MOSMO, ARHGAP42, ADORA2B, CD164, BDP1, FAM13B, DNER, CFAP61
